# cell projection assembly

Organism: Caenorhabditis elegans
Source: Gene Ontology annotations
Aspect: biological process
Evidence codes: IMP mutant phenotype

Formation of a prolongation or process extending from a cell, e.g. a flagellum or axon.

Genes annotated directly (2):
- madd-2 (E3 ubiquitin-protein ligase TRIM9): involved in, IMP PMID:20627078
- sax-1 (Serine/threonine-protein kinase sax-1): involved in, IMP PMID:10982409

Further genes annotated to more specific terms (88):
R02E12.4 jbts-14 bbs-8 ifta-2 bbs-9 cdkl-1 ccep-97 K07C11.10 arl-6 che-3 act-5 dyf-6 daf-10 cdc-14 dyf-19 klp-20 osm-12 dyf-11 che-13 osm-6 tctn-1 bbs-2 grdn-1 bbs-4 rme-1
che-12 unc-101 dhc-3 mks-2 ifta-1 tmem-231 osm-1 K04F10.2 rab-28 dyf-1 klp-11 bbs-1 F52B5.2 arl-3 osm-3 dyf-2 ift-43 dyf-5 tmem-218 txdc-15 hyls-1 mks-5 klp-7 ift-81 dyf-13
mks-1 odr-3 cfap-20 daf-11 unc-119 bbs-5 mks-3 dct-14 mksr-1 che-10 mig-10 tmem-107 gasr-8 arl-13 daf-25 nphp-1 elmd-1 ift-139 unc-115 xbx-1 che-11 tmem-138 tmem-17 ift-74 mksr-2
rilp-1 ccep-290 ptp-8 ift-20 nphp-4 fkh-2 exc-5 sym-4 F59G1.4 dyf-3 osm-5 tag-77 mks-6

Identifier: GO:0030031
Synonyms: formation of a cell surface projection
Parent terms: is a cellular component assembly; is a cell projection organization
Child terms with annotated genes: plasma membrane bounded cell projection assembly (88)
